Disease: Stuve-Wiedemann Syndrome
Species: Homo sapiens
Database: Rat Genome Database disease ontology annotations
Identifier: DOID:9004577
Parent terms: is a hereditary multiple exostoses; is a syndrome; is a osteochondrodysplasia
Child terms with annotated genes: Stuve-Wiedemann Syndrome 2 (2); Stuve-Wiedemann Syndrome 1 (1)
Evidence codes: IAGP association of genotype and phenotype

Genes annotated directly (1):
- LIFR (LIF receptor subunit alpha): IAGP from ClinVar; IAGP from ClinVar PMID:14740318; IAGP from ClinVar PMID:17576681; 4 more

Further genes annotated to more specific terms (2):
CEP290, IL6ST
